Organism: Homo sapiens
Source: miEAA, NPInter mature

microRNAs (22):
hsa-miR-1279, hsa-miR-137-3p, hsa-miR-143-3p, hsa-miR-145-3p, hsa-miR-16-2-3p, hsa-miR-17-3p, hsa-miR-195-3p, hsa-miR-25-3p, hsa-miR-298, hsa-miR-32-3p, hsa-miR-363-3p, hsa-miR-367-3p, hsa-miR-376a-3p, hsa-miR-376b-3p, hsa-miR-383-5p, hsa-miR-421, hsa-miR-4328, hsa-miR-5195-3p, hsa-miR-656-3p, hsa-miR-889-3p, hsa-miR-92a-1-5p, hsa-miR-92b-3p

microRNA set: TMOD1
